# chemical compound accumulation: increased ((R)-2-hydroxyglutarate(2-))

Organism: Saccharomyces cerevisiae S288C
Source: Saccharomyces Genome Database phenotype annotations

Genes whose perturbation gives this phenotype (4):
- SER33 (phosphoglycerate dehydrogenase SER33): overexpression, classical genetics, significant increase in intracellular levels of D-2HG in early and mid-exponential phase cells PMID:26774271
- SER3 (phosphoglycerate dehydrogenase SER3): overexpression, classical genetics, > 2-fold increase in intracellular levels of D-2HG in early and mid-exponential phase cells PMID:26774271
- DLD2 (D-lactate dehydrogenase): null, classical genetics, up to 2-fold higher levels at mid-exponential phase PMID:26774271
- DLD3 (D-lactate dehydrogenase): null, classical genetics, up to 20-fold higher levels at mid-exponential phase; increased levels also found in the extracellul PMID:26774271

Parent terms: is a chemical compound accumulation: increased
